Set: IRF8 27001747 Chip-Seq BMDM Mouse
Species: Mus musculus
Database: Enrichr library ChEA 2022
Study: PMID:27001747
Set type: target genes near binding peaks of a transcription factor in ChIP experiments
Resource: https://maayanlab.cloud/chea3/

Genes (1500):
Abca1, Abcb11, Abcc10, Abcc4, Abcd1, Abcg1, Abr, Acad9, Acer3, Ccr9, Acot1, Acot9, Acox3, Acsf2, Acta2, Actg1, Acvr1b, Acvr2a, Acyp1, Adam10, Adam15, Adam17, Adam19, Adam32, Adamts6,
Adat2, Adck5, Adnp2, Adrb2, Aff1, Aftph, Agmat, Agps, Ahcy, Ahcyl1, Aif1, Aim2, Aip, Ak2, Ak3, Ak5, Akap1, Akap5, Akap8l, Akna, Akt2, Alcam, Aldh1a2, Aldh9a1, Alg8,
Alkbh1, Alpk1, Ammecr1l, Amz1, Ankfy1, Ankib1, Ankrd11, Ankrd13a, Ankrd35, Ankrd42, Ankrd44, Ankrd45, Ankrd46, Ano2, Antxr2, Aoah, Ap1s3, Ap2m1, Apba1, Apc, Apobec1, Apobec4, App, Appl2, Aqp6,
Arap1, Arf4, Por, Arg1, Arhgap15, Arhgap17, Arhgap22, Arhgap25, Arhgap31, Arhgdia, Arhgef17, Arid1b, Arid3a, Arid3b, Arid4a, Arih1, Arl10, Arl5c, Armc9, Arpc4, Arpc5l, Arrb2, Arrdc4, Arsg, Asap2,
Ascc3, Asgr2, Asph, Atad2b, Atad5, Atf1, Atf3, Atf6b, Atg3, Atg7, Atg9a, Atp13a2, Atp13a3, Atp2c1, Atp6v0a1, Atp6v0a2, Atp6v1g3, Atp8b2, Atrnl1, Atxn7, Atxn7l1, Auh, Aurkb, Axl, Azi2,
B4galnt4, B4galt1, B4galt6, Bach1, Bahcc1, Baiap2, Bank1, Bard1, Batf2, Batf3, Bbs12, Bcl6, Bcl9, Bcl9l, Bco2, Bend6, Bicd2, Bid, Blnk, Bmf, Bmp2k, Bmp8a, Boc, Bphl, Brd3,
Bst1, Btaf1, Btbd9, Btc, Btg2, C1qa, C1qb, C3ar1, C9, Cabp4, Cabyr, Cacng8, Cage1, Calcrl, Camk1d, Camkk2, Capsl, Capza2, Card11, Casp12, Casp8, Cast, Ccdc12, Ccdc158, Ccdc39,
Ccdc50, Ccdc88b, Ccdc93, Ccdc97, Ccl2, Ccl24, Ccl3, Ccl4, Ccl5, Ccl7, Ccnd2, Ccr1, Ccr2, Ccr5, Ccr6, Ccr7, Ccrl2, Cd164, Cd180, Cd2, Cd244a, Cd274, Cd2ap, Cd300a, Cd300e,
Cd302, Cd33, Cd38, Cd40, Cd47, Cd48, Cd52, Cd5l, Cd68, Cd72, Cd74, Cd81, Cd84, Cd93, Cd99l2, Cdan1, Cdc42, Cdc42se2, Cdca7, Cdca7l, Cdh17, Cdh23, Cdk9, Cdkn2d, Cdkn3,
Cdsn, Ceacam16, Cebpd, Cebpg, Cela1, Cenpf, Cenpl, Cenpo, Cep170, Cep350, Cfp, Chd1, Chd9, Chid1, Chl1, Chmp2b, Chmp4b, Chrdl2, Chrng, Chuk, Cib2, Cic, Ciita, Cimip2b, Cinp,
Cisd3, Clasp1, Clcn1, Clcn3, Clec12a, Clec1b, Clec4g, Clec9a, Clic4, Clic5, Clk4, Clptm1, Clspn, Clstn3, Cltc, Cmklr1, Cmpk2, Cmtm3, Cmtm6, Cmtm7, Cndp1, Cnot6, Cnot8, Cnpy3, Cnrip1,
Cobll1, Coch, Col14a1, Col18a1, Commd8, Commd9, Coq10b, Coro7, Cox18, Cox6a2, Cpap, Cradd, Creb5, Crem, Crlf3, Crybb1, Cryga, Csdc2, Cse1l, Csf1, Csf2rb, Csf3r, Csgalnact2, Csnk1e, Csnk1g3,
Csrnp1, Cst11, Cst3, Ctbp1, Ctla4, Ctps2, Ctrc, Ctsb, Ctsc, Ctsd, Ctse, Ctsh, Ctsk, Ctsl, Ctss, Ctsz, Cttn, Cttnbp2nl, Cx3cr1, Cxcl10, Cxcl16, Cxcr4, Cxcr6, Cybb, Cybrd1,
Cyfip1, Cylc2, Cyp26a1, Cyp26b1, Cyp27a1, Cyp46a1, Cyp8b1, Cyth1, Cyth4, Dapp1, Dcaf12, Dclre1c, Dcst1, Dct, Dctn5, Ddost, Ddx1, Dennd1a, Dennd1b, Dennd4b, Depdc7, Dera, Dgkd, Dgkg, Dhdds,
Dhrs3, Dhrs9, Hrh2, Dhx33, Dhx34, Dhx58, Dido1, Dlg3, Dna2, Dnajb12, Dnajb14, Dnajb7, Dnajc19, Dnajc3, Dock10, Dock2, Dock5, Dok2, Donson, Dpep2, Dpy19l1, Dpy19l3, Dpyd, Drc8, Dse,
Dtna, Dtx2, Dtx3l, Dusp12, Dusp22, Dusp23, Dusp7, E2f1, E2f2, E2f8, Edem1, Edil3, Efhd2, Efnb3, Efr3b, Egln2, Ehd1, Ehd4, Ehf, Ehhadh, Eif2ak3, Eif2d, Eif2s1, Eif4e, Eif4g3,
Elf2, Elmo2, Elp3, Emb, En2, Enpp4, Enpp7, Entpd1, Entpd4, Ep300, Epm2aip1, Epn1, Eppk1, Epsti1, Erap1, Ergic1, Eri3, Erlec1, Erlin1, Erp29, Esm1, Esyt1, Erf, Etv3, Etv6,
Evi2b, Evx1, Exoc6, Exosc2, Exosc8, Extl3, F11r, F2rl1, F9, Fabp2, Fabp4, Fabp5, Fads3, Faim2, Fam110b, Fam111a, Fam120a, Fam163b, Fam168a, Fam76b, Far1, Fars2, Farsb, Fat3, Fbxl14,
Fbxo17, Fbxo28, Fbxo33, Fbxo4, Fbxo48, Fcer1g, Fcgr2b, Fcho2, Fcrla, Fem1a, Fermt3, Fez2, Fgd2, Fgd3, Fgfr1, Fgl2, Fgr, Fignl1, Fkbp15, Fkbp1b, Fkrp, Flnb, Fmnl3, Fnbp1, Fndc7,
Folr2, Fos, Fosb, Foxe3, Foxred1, Fpr2, Frmd6, Frrs1, Ftmt, Ftsj3, Fxr1, Fxr2, Fxyd2, Fzd3, Fzd5, Galm, Galnt12, Galnt3, Galnt6, Galnt9, Gapt, Garnl3, Gas2, Gas7, Gata1,
Gata6, Gatad2a, Gbp2, Gbp3, Gbp6, Gch1, Gcm2, Gdi2, Gemin6, Gfi1, Ggh, Ggps1, Ggta1, Gins1, Git1, Glcci1, Glipr1, Glrx, Glul, Cycs, Gm2a, Gmeb2, Gmfb, Gna15, Gnai2,
Gnai3, Gnaq, Gng2, Gns, Golga4, Golt1b, Gorasp2, Gosr2, Got1, Gphn, Gpnmb, Gpr137b, Gpr141, Gpr150, Gpr155, Gpr160, Gpr162, Gpr18, Gpr183, Gpr34, Gpsm3, Grap2, Grb2, Grik1, Grina,
Grn, Gsg1, Gsto1, Gtf2a1, Gtf2ird1, Gtf3c3, Gtf3c5, Gxylt1, H6pd, Hal, Havcr2, Hax1, Hck, Heatr1, Hebp2, Hdc, Hells, Herc6, Hes2, Hexa, Hexb, Hgsnat, Hhex, Hibch, Hif1a,
Hipk4, Hk2, Hk3, Hlx, Hmgcl, Hmox1, Hnf1b, Hpcal1, Hpgd, Hpn, Hps3, Hps6, Hpse, Hrh4, Hs3st1, Hs3st3b1, Hs6st1, Hsd17b12, Hsp90ab1, Hspa4, Htr2a, Htra3, Htra4, Hus1b, Idh3g,
Ids, Ier3, Ier5, Ier5l, Ifi35, Ifi44, Ifih1, Ifitm3, Ifna4, Ifnar2, Ifnb1, Ifngr2, Igbp1, Igf1r, Igf2r, Igsf8, Ik, Ikbkb, Il10, Il10rb, Il13ra1, Il15, Il16, Il17b, Il17ra,
Il17rd, Il18r1, Il1b, Il1r2, Il1rn, Il2, Il20, Il21r, Il27, Il2ra, Il31, Il33, Il7r, Ildr1, Incenp, Inf2, Inhba, Inpp5f, Ints12, Ipo13, Ipo9, Iqsec1, Irf1, Irf4, Irf5,
Irf8, Iscu, Isg15, Isg20, Itga5, Itga8, Itgal, Itgam, Itgb1bp2, Itk, Itpk1, Itpka, Itpr1, Itsn1, Jak2, Jarid2, Jph1, Junb, Kank3, Kcmf1, Kcna2, Elk3, Kcnk7, Kdm2a, Kdm5c,
Kdm6b, Khdrbs1, Khnyn, Kif21b, Kif27, Kif3b, Kif3c, Kif9, Klf10, Klf2, Klf6, Klhl12, Klhl24, Klhl34, Klhl5, Klhl9, Klk15, Mafa, Kprp, Krt16, Ksr1, Ktn1, Ky, Kynu, Lactb,
Lactb2, Lair1, Lamb2, Lamp1, Lancl2, Lats2, Lbh, Lbr, Lcor, Lcp2, Lemd3, Lfng, Lgals3, Lgals8, Lgmn, Lhfpl2, Lhx2, Lin9, Lipa, Lipt2, Litaf, Lman2l, Lmo2, Lox, Lpar3,
Lpar6, Lpcat1, Lrp12, Lrrc1, Lrrfip1, Lsg1, Lsp1, Ltbp1, Ltf, Ltv1, Luc7l3, Ly6e, Ly86, Ly9, Ly96, Lyn, Lysmd3, Lyzl4, Madd, Magi2, Malt1, Mamstr, Man1a2, Man2b1, Man2b2,
Map2k1, Map3k1, Map3k14, Map3k5, Map4k4, Mapk13, Mapk1ip1l, Mapk9, Mapkapk2, Ebf3, Marco, Mark4, Masp1, Mat2b, Mavs, Max, Mccc2, Mcl1, Mcm9, Mcoln2, Mdm2, Med11, Med13, Med13l, Med18,
Med30, Mef2d, Mefv, Mertk, Mettl14, Mfhas1, Mfsd1, Mfsd6, Mgat4a, Mipol1, Mknk1, Mlh3, Mlkl, Mlxip, Mmd, Mmp12, Mmp13, Mmp14, Mmp2, Mmp8, Mns1, Mnt, Mog, Mgat1, Morc3,
Morf4l1, Mov10, Mpeg1, Mrc1, Mrfap1, Mrpl1, Mrpl16, Mrpl28, Mrps31, Mrps28, Mrps6, Mrto4, Ms4a1, Msr1, Mta3, Psap, Mthfr, Mtm1, Mtmr10, Mtmr14, Mtmr3, Mtmr4, Mtss1, Muc1, Muc20,
Mx2, Mxd1, Mybbp1a, Mybph, Myh15, Myh9, Myl2, Myl7, Myo1b, Myo1c, Myo6, N4bp2l1, Naa20, Naa25, Naa40, Naaa, Nampt, Nap1l1, Nap1l2, Napsa, Nbeal1, Nceh1, Ncf1, Ncf2, Ncf4,
Nckap1, Nckap1l, Nckipsd, Ndst2, Necap2, Nedd4, Nek7, Nek9, Neu3, Neurl3, Nfatc2, Nfxl1, Nfyb, Nhlrc2, Nhlrc3, Nhsl2, Nin, Nlrp3, Nmral1, Nod2, Myc, Nop10, Notch4, Nova1, Npepps,
Cnp, Npr1, Nr2e1, Nr3c1, Tec, Nrbf2, Nrp1, Nrp2, Nsl1, Nsun4, Nuak2, Nub1, Nubp1, Nufip1, Nup160, Nup54, Nup93, Nxf1, Nxnl2, Ocrl, Odc1, Olfm2, Olfml3, Orai3, Osbpl3,
Osbpl8, Otor, Otx1, P2rx4, P2ry13, P2ry14, P4ha2, Pabpc4, Pacs2, Pacsin2, Pak4, Pamr1, Pank1, Pag1, Parp11, Parp14, Parp2, Parp8, Parvb, Pax3, Pcdh17, Pcdhac2, Pcgf5, Pcif1, Pcp4l1,
Pcyt1b, Pdcd1lg2, Pdcd2l, Pdcl2, Pde1b, Pde6h, Pde7a, Pde8a, Pdgfb, Pdgfc, Pdgfrl, Pdlim1, Pdlim3, Pdlim7, Pdp2, Pebp4, Peli1, Peli2, Pepd, Pex3, Pf4, Pfdn1, Pfkfb3, Pfkm, Pfkp,
Pgap1, Pggt1b, Pgm2l1, Pgpep1, Pgs1, Phc3, Phf11, Phgdh, Phkg1, Phlpp1, Pigh, Pik3ap1, Pik3c2a, Pik3cb, Pik3cd, Pik3r6, Pilra, Pim2, Pirb, Pkig, Pkn3, Pla2g2e, Pla2g7, Plagl1, Plcb2,
Plcb4, Plcd3, Plcg2, Plcl1, Plcl2, Pld4, Plek, Plek2, Plekhb2, Plekhg6, Plekhm2, Plekho1, Plekho2, Plin2, Pltp, Plxna1, Plxnb2, Plxnd1, Pnrc2, Pofut2, Pola2, Polb, Pold4, Rpa2, Polr2g,
Polr3gl, Ppdpf, Ppfibp2, Ppig, Ppm1h, Ppm1k, Ppp1r15b, Ppp1r1c, Ppp4r2, Ppt1, Pptc7, Prdm5, Mbp, Prickle2, Prkab1, Prkcb, Prkcd, Prkd2, Prpf3, Prpsap1, Prr5, Prss16, Psd3, Psen2, Psma6,
Psma7, Psma8, Psmb10, Psmb3, Psmb4, Psmb8, Psmb9, Psmc1, Ptar1, Ptchd1, Ptger2, Ptger3, Ptgs1, Ptk2, Ptpn1, Ptpn18, Ptpn22, Ptprc, Ptprj, Ptprm, Ptpro, Ptprr, Ptx3, Purb, Purg,
Pxk, Pxmp4, Pxn, Pycard, Pycr1, R3hdm2, Rab14, Rab20, Rab24, Rab2b, Rab33a, Rab35, Rab3il1, Rab5c, Rabggta, Rac1, Rad17, Ralb, Ralgapa1, Ralgds, Ran, Rap1a, Rap1b, Rapgef1, Raph1,
Rb1, Rbbp8, Rbm17, Rbm43, Rbm47, Rbms1, Rbpj, Rbpms, Rcc2, Rd3, Rdh16, Recql5, Reep3, Rel, Rem2, Rfesd, Rfk, Rfx4, Rfx8, Rgs18, Rgs2, Rhbdd2, Rhbdf2, Rhobtb1, Rhoh,
Rictor, Rassf4, Rin3, Riok3, Ripk2, Ripply2, Rnf103, Rnf128, Rnf13, Rnf141, Zfp36, Rnf19b, Rnf20, Rnh1, Rock2, Ropn1l, Rpf2, Rpl18a, Rpn1, Rps20, Rpusd4, Rraga, Rrbp1, Rreb1, Rrm2b, Rrp7a,
Rsad2, Rsbn1, Rsph1, Rtn4, Rufy1, Rxfp4, S100a10, S100a6, S100z, S1pr1, S1pr2, Sack1a, Sack1f, Samd9l, Samhd1, Sash3, Sbno2, Scamp1, Scamp2, Scgb1a1, Schip1, Scml4, Scnn1a, Sdc3, Sdccag8,
Sdhb, Sdhd, Sec13, Sec14l2, Sec16b, Sec24b, Secisbp2l, Selplg, Sema4a, Sema4b, Sema6d, Sema7a, Senp7, Sepsecs, Sla, Serinc2, Serp2, Serpina11, Serpinb2, Serpinb8, Serpine2, Serpinf1, Sesn1, Setd7, Setdb2, Sf3b1,
Sf3b3, Sf3b4, Sfmbt2, Sfn, Sfpq, Sfxn5, Sgk3, Sgpl1, Sgpp1, Spp1, Sh2b3, Sh2d4a, Sh3bgrl2, Sh3bp2, Sh3bp5, Sh3glb1, Sh3kbp1, Sh3pxd2b, Shb, Shc2, She, Sik3, Sirpa, Six1, Ska1, Skap2,
Skil, Slain1, Slamf6, Slamf7, Slamf8, Slamf9, Slc11a1, Slc15a3, Slc16a14, Slc17a2, Rfc1, Slc1a2, Slc20a1, Slc22a16, Slc25a13, Gda, Slc25a18, Slc25a19, Slc25a25, Slc25a3, Slc25a37, Slc25a38, Slc27a3, Slc28a2, Slc29a3,
Slc30a1, Slc30a4, Slc30a5, Slc31a2, Slc35a3, Slc36a1, Slc36a3, Slc37a2, Slc38a12, Slc38a9, Slc39a10, Slc41a2, Slc45a4, Slc46a1, Slc4a1, Slc4a7, Rft1, Slc6a3, Lat2, Slc7a8, Slc9d1, Slco2b1, Slfn5, Slfnl1, Smad1, Smap2,
Smchd1, Smpd3, Smpdl3b, Snn, Snrpa, Snrpf, Snw1, Snx10, Snx22, Snx30, Soat1, Socs3, Xdh, Sost, Sp3, Spata2, Spdyaos, Spink13, Spint1, Spns3, Spop, Spred1, Sqle, Sqstm1, Srbd1,
Srebf2, Ss18l1, Ssbp1, Ssbp4, Ssr2, St3gal1, St3gal5, St3gal6, St8sia1, St8sia4, St8sia6, Stag2, Stambpl1, Stard5, Stat3, Stau1, Steap3, Stk24, Stom, Stoml1, Stox1, Stra8, Stx17, Stx7, Sub1,
Supt3, Susd1, Synj1, Sytl2, Tab2, Tacc1, Taco1, Tagap, Tal1, Tap2, Tapbp, Tapbpl, Tardbp, Tatdn2, Tbc1d22a, Tbc1d23, Tbc1d2b, Tbcel, Tbkbp1, Tbpl2, Tbrg1, Tbx15, Tcea1, Tcea3, Tcof1,
Tekt3, Tfdp1, Tfrc, Tg, Tgfb2, Tgfbi, Tgfbr2, Thap6, Thoc3, Thumpd3, Tia1, Tial1, Tifa, Tifab, Timp2, Tiparp, Tk2, Tle3, Tle4, Tlk2, Tln1, Tlr4, Tlr6, Tlr7, Tlr9,
Tm4sf19, Tm6sf1, Tmbim6, Tmcc3, Tmed10, Tmem100, Tmem107, Tmem150b, Tmem17, Tmem170b, Tmem176b, Tmem19, Tmem229b, Tmem50a, Tmem50b, Tmem67, Tmem72, Tmem86a, Tmem87a, Tmem87b, Tmigd1, Tmprss13, Tnfaip3, Tnfaip8l2, Tnfaip8l3,
Tnfrsf13c, Tnfrsf14, Tnfrsf17, Tnfrsf1b, Tnfrsf21, Tnfsf11, Tnfsf18, Tnip2, Tnip3, Tnni2, Tnrc6b, Tnrc6c, Tomm5, Top3a, Tor1aip2, Tor1b, Tpcn1, Tpra1, Tpst1, Tpt1, Traf3ip3, Trafd1, Trappc6b, Trem2, Treml2,
Trerf1, Trim16, Trim17, Trim21, Trim25, Trim41, Trim45, Trim69, Trpv4, Tspan13, Tspan3, Ttk, Ttc7b, Tuba4a, Tubgcp5, Tulp4, Txk, Txn2, Tyk2, Ube2e2, Ube2e3, Ube2k, Ube2l6, Ube2w, Ubl7,
Ubp1, Uchl1, Ucp2, Ugp2, Ugt1a9, Ugt3a2, Ulk2, Unc93a, Unc93b1, Unk, Upk3b, Uprt, Usf1, Usf2, Uso1, Usp12, Usp3, Utrn, Uvrag, Uxs1, Vac14, Vamp4, Vav3, Vezf1, Vps13a,
Vps13b, Vps13c, Vps26a, Vps37b, Vps54, Vrk1, Vrk2, Wdfy3, Wdfy4, Wdr11, Wdr33, Wdr44, Wdr55, Wfs1, Whamm, Wipf1, Wipf3, Wnt3a, Xaf1, Xbp1, Xcr1, Xpot, Xrcc4, Xylt2, Yipf1,
Yme1l1, Ythdf3, Zbtb32, Zbtb8a, Zc3h10, Zc3h3, Zcchc8, Zdhhc1, Zdhhc20, Zeb1, Zfand3, Zfhx2, Zfpm1, Zfx, Zhx1, Zik1, Zmynd11, Zmynd8, Zp2, Zswim6, Zyx
